# RNA polymerase inhibitor activity

Organism: Gallus gallus
Source: Gene Ontology annotations
Aspect: molecular function
Evidence codes: IEA electronic annotation; ISS sequence or structural similarity

Binds to and stops, prevents or reduces the activity of RNA polymerase.

Genes annotated directly (1):
- UVSSA (UV stimulated scaffold protein A): enables, ISS

Genes annotated directly: contributes to, IEA (4):
- NELFA (negative elongation factor complex member A)
- NELFE (negative elongation factor complex member E)
- SUPT4H1 (SPT4 homolog, DSIF elongation factor subunit)
- SUPT5H (SPT5 homolog, DSIF elongation factor subunit)

Identifier: GO:0140870
Parent terms: is a enzyme inhibitor activity
